Boa constrictor: curated Gene Ontology annotations
Source: UniProt-GOA
Evidence codes: ISS sequence or structural similarity

mitochondrial inner membrane (cellular component, GO:0005743)
- MT-CYB (Cytochrome b): located in, ISS
